Organism: Rattus norvegicus
Source: Alliance of Genome Resources disease annotations
Evidence codes: IEA electronic annotation

Associated genes (1):
- Abat (4-aminobutyrate aminotransferase): implicated via orthology, IEA based on ABAT (Hsa)

Disease: GABA aminotransferase deficiency
A gamma-amino butyric acid metabolism disorder that is characterized by a defect in the gene coding for gamma-aminobutyrate transaminase, which is responsible for catabolism of gamma-aminobutyric acid (GABA), an important, mostly inhibitory neurotransmitter in the central nervous system, into succinic semialdehyde.
Identifier: DOID:0060174
Synonyms: 4 alpha aminobutyrate transaminase deficiency; GABA-transaminase deficiency; Gamma aminobutyrate transaminase deficiency; gamma aminobutyric acid transaminase deficiency; gamma-amino butyric acid transaminase deficiency
Parent terms: is a gamma-amino butyric acid metabolism disorder; is a amino acid metabolic disorder
